# old growing cell tip

Organism: Candidozyma auris
Source: Gene Ontology annotations
Aspect: cellular component
Evidence codes: IEA electronic annotation

A cell tip which has existed for at least one complete cell cycle, and at which polarized growth occurs. For example, in fission yeast the cell end that existed prior to cell division grows immediately after division, and contains a distinctive complement of proteins including actin cytoskeletal structures.

Genes annotated directly (3):
- B9J08_002611: located in, IEA
- B9J08_002876: located in, IEA
- B9J08_000384: located in, IEA

Identifier: GO:0035840
Synonyms: old growing cell end
Parent terms: is a growing cell tip
